inositol-1,4,5,6-tetrakisphosphate 6-phosphatase activity
Mus musculus, Gene Ontology annotations

Catalysis of the reaction: 1D-myo-inositol 1,4,5,6-tetrakisphosphate + H2O = 1D-myo-inositol 1,4,5-trisphosphate + phosphate.

Identifier: GO:0030352
Parent terms: is a inositol tetrakisphosphate phosphatase activity
Aspect: molecular function
Evidence codes: IBA biological aspect of ancestor; IEA electronic annotation; ISO sequence orthology; ISS sequence or structural similarity

Genes annotated directly (1):
- Minpp1 (multiple inositol polyphosphate histidine phosphatase 1): enables, ISS; IBA; ISO; IEA
